NONMMUG020039
Mus musculus, miEAA, NPInter precursor

microRNAs (3):
mmu-mir-421, mmu-mir-132, mmu-mir-212
